Microhydranencephaly
Homo sapiens, Rat Genome Database disease ontology annotations

Identifier: DOID:9002767
Synonyms: Hydranencephaly and microcephaly; MHAC; NDE1-RELATED MICROHYDRANENCEPHALY
Parent terms: is a microcephaly; is a hydranencephaly
Evidence codes: EXP inferred from experiment; IAGP association of genotype and phenotype

Genes annotated directly (1):
- NDE1 (nudE neurodevelopment protein 1): EXP from CTD; IAGP from ClinVar; IAGP from OMIM; 1 more
